# auxotrophy (tyrosine)

Organism: Saccharomyces cerevisiae S288C
Source: Saccharomyces Genome Database phenotype annotations

Genes whose perturbation gives this phenotype (1):
- TKL1 (transketolase TKL1): null, classical genetics PMID:8226984

Parent terms: is a auxotrophy
